Organism: Macaca mulatta
Source: Gene Ontology annotations
Aspect: cellular component
Evidence codes: IBA biological aspect of ancestor; IDA direct assay; IEA electronic annotation; ISS sequence or structural similarity

Genes annotated directly (11):
- A0A1D5R806: colocalizes with, IBA
- CKAP2L (cytoskeleton associated protein 2 like): is active in, IBA; IEA
- EML1 (EMAP like 1): colocalizes with, IBA
- EML2 (EMAP like 2): colocalizes with, IBA
- EML3 (EMAP like 3): colocalizes with, IBA | located in, IEA
- EML4 (EMAP like 4): located in, IEA | colocalizes with, IBA
- NUSAP1: is active in, IBA; IEA
- PKP4 (plakophilin 4): located in, IEA; ISS
- TBL1Y (transducin beta like 1 Y-linked): located in, ISS
- TTC28 (tetratricopeptide repeat domain 28): located in, IDA PMID:23036704
- WNK1 (WNK lysine deficient protein kinase 1): is active in, IEA

Genes annotated directly: located in, IEA (74):
- AAAS (aladin WD repeat nucleoporin)
- AGBL5 (AGBL carboxypeptidase 5)
- ANAPC7 (anaphase promoting complex subunit 7)
- BIRC6 (baculoviral IAP repeat containing 6)
- CAMSAP1 (calmodulin regulated spectrin associated protein 1)
- CAPG (capping actin protein, gelsolin like)
- CCDC117 (coiled-coil domain containing 117)
- CCSAP
- CDC16 (cell division cycle 16)
- CDC27 (cell division cycle 27)
- CDC42 (cell division cycle 42)
- CDC7 (cell division cycle 7)
- CDK1 (cyclin dependent kinase 1)
- CENPE (centromere protein E)
- CKAP2 (cytoskeleton associated protein 2)
- CLTC (clathrin heavy chain)
- CUL3 (cullin 3)
- DCDC2 (doublecortin domain containing 2)
- DIAPH1 (diaphanous related formin 1)
- DLGAP5 (DLG associated protein 5)
- DPYSL2 (dihydropyrimidinase like 2)
- DYNLL1 (dynein light chain LC8-type 1)
- ECT2 (epithelial cell transforming 2)
- EPB41 (erythrocyte membrane protein band 4.1)
- FAM161A (FAM161 centrosomal protein A)
- FLCN (folliculin)
- GEM (GTP binding protein overexpressed in skeletal muscle)
- HDAC3 (histone deacetylase 3)
- HECW2 (HECT, C2 and WW domain containing E3 ubiquitin protein ligase 2)
- HEPACAM2 (HEPACAM family member 2)
- HNRNPU (heterogeneous nuclear ribonucleoprotein U)
- IKBKG (inhibitor of nuclear factor kappa B kinase regulatory subunit gamma)
- KATNA1 (katanin catalytic subunit A1)
- KATNAL1 (katanin catalytic subunit A1 like 1)
- KATNBL1 (katanin regulatory subunit B1 like 1)
- KIF20A (kinesin family member 20A)
- KIF22 (kinesin family member 22)
- KIF23 (kinesin family member 23)
- KLHL4 (kelch like family member 4)
- LIMK2 (LIM domain kinase 2)
- LOC717978
- LSM14A (LSM14A mRNA processing body assembly factor)
- MAK (male germ cell associated kinase)
- MAP9 (microtubule associated protein 9)
- NCOR1 (nuclear receptor corepressor 1)
- NEDD9 (neural precursor cell expressed, developmentally down-regulated 9)
- NEIL2 (nei like DNA glycosylase 2)
- NIN (ninein)
- NUDC (nuclear distribution C, dynein complex regulator)
- NUMA1
- NUP62 (nucleoporin 62)
- PKD2 (polycystin 2, transient receptor potential cation channel)
- PKHD1 (PKHD1 ciliary IPT domain containing fibrocystin/polyductin)
- RACGAP1 (Rac GTPase activating protein 1)
- RPS3 (ribosomal protein S3)
- RTRAF (RNA transcription, translation and transport factor)
- SHCBP1
- SIRT2 (sirtuin 2)
- SKA3
- SPAG5 (sperm associated antigen 5)
- TADA2A (transcriptional adaptor 2A)
- TADA3 (transcriptional adaptor 3)
- TBCK (TBC1 domain containing kinase)
- TBL1X (transducin beta like 1 X-linked)
- TBL1XR1 (TBL1X/Y related 1)
- TPPP (tubulin polymerization promoting protein)
- TPR (translocated promoter region, nuclear basket protein)
- TRAPPC14 (trafficking protein particle complex subunit 14)
- TUBB (tubulin beta class I)
- TUBB1 (tubulin beta 1 class VI)
- TUBB2B
- TUBB3 (tubulin beta 3 class III)
- TUBB4A (tubulin beta 4A class IVa)
- YEATS2 (YEATS domain containing 2)

Genes annotated directly: is active in, IBA (10):
- KIF11 (kinesin family member 11)
- KIFC1 (kinesin family member C1)
- LOC114669849
- CDC14A (cell division cycle 14A)
- SPOUT1 (SPOUT domain containing methyltransferase 1)
- CLASP1 (cytoplasmic linker associated protein 1)
- CDC14B (cell division cycle 14B)
- CLASP2 (cytoplasmic linker associated protein 2)
- ESPL1
- CDC14C (cell division cycle 14C)

Genes annotated directly: is active in, IBA | located in, IEA (5):
- MAD1L1
- SKA1
- EFHC1 (EF-hand domain containing 1)
- TPX2 (TPX2 microtubule nucleation factor)
- KNSTRN (kinetochore localized astrin (SPAG5) binding protein)

Further genes annotated to more specific terms (43):
A0A1D5R4G6, ASPM, AURKA, AURKB, BCCIP, CDK5RAP2, CEP295, CNTRL, CTTN, GIT1, GPSM2, HAUS1, HAUS2, HAUS4, HAUS5, HAUS6, HAUS7, HAUS8, HSF1, IK, KAT5, KIF18A, KIF18B, KIF20B, MAP1S,
MAPKBP1, MAPRE1, MAPRE3, MISP, NSMCE1, PLK1, PRC1, RAE1, RCC2, RMDN1, RMDN2, RMDN3, SMC1A, SMC3, SMC6, STAG1, STAG2, TNKS

GO term: mitotic spindle
A spindle that forms as part of mitosis. Mitotic and meiotic spindles contain distinctive complements of proteins associated with microtubules.
Identifier: GO:0072686
Parent terms: is a spindle
Child terms with annotated genes: mitotic spindle astral microtubule (7); centralspindlin complex (2); mitotic spindle pole (36); mitotic spindle midzone (13); mitotic spindle microtubule (14)
